regulation of carbon utilization
Arabidopsis thaliana, Gene Ontology annotations

Any process that modulates the frequency, rate, or extent of carbon utilization.

Identifier: GO:0043609
Parent terms: is a regulation of response to nutrient levels
Regulates: regulates carbon utilization
Aspect: biological process
Evidence codes: IMP mutant phenotype

Genes annotated directly (2):
- ELO1 (Paxneb protein-like protein): involved in, IMP PMID:17565971
- F2KP (fructose-2,6-bisphosphatase): involved in, IMP PMID:11402203
